Lung v1-L2-Natural Killer
Homo sapiens, Enrichr library Azimuth 2023

Set type: marker genes of a cell type
Resource: https://azimuth.hubmapconsortium.org/

Genes (9):
- GNLY (granulysin)
- SH2D1B (SH2 domain containing 1B)
- CD247 (CD247 molecule)
- TXK (TXK tyrosine kinase)
- KLRD1 (killer cell lectin like receptor D1)
- PRF1 (perforin 1)
- SPON2 (spondin 2)
- PYHIN1 (pyrin and HIN domain family member 1)
- KLRF1 (killer cell lectin like receptor F1)
